# DNA methyltransferases (DNMTs) + 5-azacytidine (5-AzaC)

Organism: Homo sapiens
Source: miEAA, SM2miR mature

microRNAs (2):
hsa-miR-214-3p, hsa-miR-200c-3p
